# negative regulation of retinal ganglion cell axon guidance

Organism: Homo sapiens
Source: Gene Ontology annotations
Aspect: biological process
Evidence codes: IDA direct assay; ISS sequence or structural similarity

Any process that decreases the frequency, rate, or extent of retinal ganglion cell axon guidance, the process in which the migration of an axon growth cone of a retinal ganglion cell (RGC) is directed to its target in the brain in response to a combination of attractive and repulsive cues.

Genes annotated directly (2):
- PTPRO (protein tyrosine phosphatase receptor type O): involved in, ISS
- SLIT2 (slit guidance ligand 2): involved in, IDA PMID:17062560

Identifier: GO:0090260
Parent terms: is a regulation of retinal ganglion cell axon guidance; is a negative regulation of axon guidance
Regulates: negatively regulates retinal ganglion cell axon guidance
